renal water absorption
Sus scrofa, Gene Ontology annotations

A renal system process in which water is taken up from the collecting ducts and proximal and distal loops of the nephron. In non-mammalian species, absorption may occur in related structures.

Identifier: GO:0070295
Synonyms: nephron water absorption; renal water reabsorption
Parent terms: is a renal water transport; is a renal absorption
Aspect: biological process
Evidence codes: IEA electronic annotation; ISS sequence or structural similarity

Genes annotated directly (2):
- AVPR2 (vasopressin receptor 2): involved in, IEA; ISS
- HAS2 (hyaluronan synthase 2): involved in, ISS
